# clk2

Organism: Homo sapiens
Source: Harmonizome dataset GeneRIF Biological Term Annotations
Set type: biological term
Association: gene-biological term associations from literature-supported statements describing functions of genes
Measurement: association by literature curation

CDC-like kinase 2. This gene encodes a dual specificity protein kinase that phosphorylates serine/threonine and tyrosine-containing substrates. Activity of this protein regulates serine- and arginine-rich (SR) proteins of the spliceosomal complex, thereby influencing alternative transcript splicing. Chromosomal translocations have been characterized between this locus and the PAFAH1B3 (platelet-activating factor acetylhydrolase 1b, catalytic subunit 3 (29kDa)) gene on chromosome 19, resulting in the production of a fusion protein. Note that this gene is distinct from the TELO2 gene (GeneID:9894), which shares the CLK2 alias, but encodes a protein that is involved in telomere length regulation. There is a pseudogene for this gene on chromosome 7. Alternative splicing results in multiple transcript variants. [provided by RefSeq, Jun 2014] (NCBI Entrez Gene Database, 1196)

Genes (3):
- AKT1 (AKT serine/threonine kinase 1)
- CLK2 (CDC like kinase 2)
- CLK1 (CDC like kinase 1)
